Laryngeal Papillomatosis
Rattus norvegicus, Rat Genome Database disease ontology annotations

Identifier: DOID:9007557
Synonyms: Warts in the throat
Parent terms: is a papilloma; is a Laryngeal Neoplasms
Evidence codes: ISO sequence orthology

Genes annotated directly (3):
- Tap1 (transporter 1, ATP binding cassette subfamily B member): ISO PMID:10618282
- Ptgs2 (prostaglandin-endoperoxide synthase 2): ISO PMID:19736197
- Serpina3n (serpin family A member 3N): ISO PMID:16273852
